Gene set: Cholecystolithiasis
Species: Homo sapiens
Database: Harmonizome dataset DISEASES Text-mining Gene-Disease Association Evidence Scores 2025
Set type: disease
Association: gene-disease associations from automated text-mining of biomedical literature
Measurement: association by text-mining

Genes (56):
GPT, CRP, CEACAM5, ABCB4, ABCG8, ALB, SST, KRT19, F2, CCK, AFP, CCKAR, ABCG5, ABCB11, CYP7A1, AQP8, NR1H4, GPT2, UGT1A1, HEXA, MUC6, GSC2, PDPN, INS, KRT7,
SSTR2, SSTR5, UGT1A8, UGT1A10, UGT1A7, GGT1, UGT1A4, KIT, MUC2, UGT1A6, GGTLC3, PPY, FGF19, IL6, CHGA, ALG10, GCG, KRT20, PNLIP, ATP12A, ATP4A, GPBAR1, MUC5AC, GAST, F3,
TNF, EPB42, NCAM1, CRISP2, APOB, SYP
